Organism: Caenorhabditis elegans
Source: WormEnrichr library GO Biological Process GeneRIF Predicted zscore
Set type: genes predicted for the term from their co-expression with genes already linked to it

Genes (200):
aat-5 abts-3 acy-1 acy-3 aex-3 akap-1 arcp-1 arrd-6 atgp-1 B0198.3 bam-2 bug-1 C26D10.6 C29H12.6 C34F6.10 camt-1 ccb-1 cdka-1 ceh-18 cest-26 che-12 ckk-1 ckr-2 cla-1 clip-1
cpna-5 ctbp-1 daf-4 daf-5 dgk-1 dgk-3 dgk-5 DH11.5 dip-2 dkf-2 dlk-1 dmsr-1 dmsr-8 dop-2 dop-5 dyc-1 dyn-1 egl-10 egl-19 egl-2 egl-4 egl-44 egl-8 exc-5 exc-7
F10E7.9 F20D6.8 F21D12.3 F26F12.3 F28C1.3 F28E10.1 F32B5.6 F32B5.7 F33G12.6 F46G10.2 fmil-1 frm-3 frm-7 frm-8 gar-2 gbb-1 gfrl-1 gpa-7 gpcp-1 H10E21.5 hda-4 hif-1 hlh-30 ida-1 ilcr-1
inx-1 jac-1 jip-1 jph-1 K02A6.3 K05F1.6 K09F5.6 kcc-2 kcnl-1 kin-1 kin-2 kin-29 klp-4 lec-3 lev-10 lgc-39 lim-9 lin-14 lin-18 lin-2 lin-59 M02E1.1 marc-5 max-1 mef-2
mfsd-6 mgl-2 mig-39 miz-1 mnk-1 mpz-1 nca-2 ncr-1 ncx-4 nep-11 nep-21 nep-26 nfki-1 nhr-1 nhr-19 nhr-3 nhr-88 nkb-1 nlg-1 nlp-14 nrx-1 olrn-1 pac-1 par-1 pde-1
pde-4 pde-6 pdfr-1 pef-1 pitp-1 pkc-1 plc-1 ptl-1 ptp-1 ptp-3 qui-1 R06C1.6 rbc-1 rbf-1 rga-6 rgs-6 rpm-1 rpy-1 sad-1 saeg-1 seb-3 sem-4 shl-1 sipa-1 slo-1
slo-2 sma-9 spv-1 syd-1 T04C9.1 T12A7.2 T13H5.1 T23F2.2 T28D6.4 T28D6.5 tag-180 tax-6 tent-5 tmc-1 toe-4 tom-1 tpa-1 trk-1 tub-2 twk-2 unc-1 unc-10 unc-103 unc-104 unc-13
unc-14 unc-16 unc-18 unc-2 unc-36 unc-41 unc-43 unc-44 unc-49 unc-53 unc-7 unc-73 unc-77 unc-79 unc-80 unc-9 vhp-1 W06H8.6 xbx-5 Y43F8C.3 Y54G2A.26 Y64G10A.7 ZC581.9 zfh-2 zfp-1

Gene set: MAPK cascade (GO:0000165)
